Organism: Danio rerio
Source: Alliance of Genome Resources curated wild-type expression
Aspect: zebrafish anatomy

Genes expressed here (1):
- th (tyrosine hydroxylase): (Larval:Day 5, immunohistochemistry) PMID:20017210; (Larval:Protruding-mouth, immunohistochemistry) PMID:20017210; 1 more

Structure: anterior catecholaminergic tract
CNS white matter, an axonal tract between ventral diencephalon and ventral telencephalon.  At 3 d, the anterior catecholaminergic tract includes noradrenergic projections from the hindbrain and dopaminergic projections from ventral dopaminergic neurons. During later development, other catecholaminergic projections may also contribute to the anterior catecholaminergic tract.
Identifier: ZFA:0005342
Parent terms: is a white matter
